# DA3

Organism: Caenorhabditis elegans
Source: Alliance of Genome Resources curated wild-type expression

Ventral cord motor neurons, innervate dorsal muscles

Genes expressed here (37):
- ace-2 (Carboxylic ester hydrolase): (Nematoda Life Stage, in situ reporter) PMID:26705699
- unc-8 (Degenerin unc-8): (Nematoda Life Stage, in situ reporter) PMID:33378642
- ceh-18 (Homeobox protein ceh-18;POU domain protein): (L4 larva Ce, in situ reporter) PMID:32814896
- ceh-82 (Homeobox domain-containing protein): (L4 larva Ce, in situ reporter) PMID:32814896
- ceh-21 (Homeobox protein ceh-21): (L4 larva Ce, in situ reporter) PMID:32814896
- lin-39 (Homeobox protein lin-39): (Nematoda Life Stage, in situ reporter) PMID:35226663; (L4 larva Ce, in situ reporter) PMID:32814896; 1 more
- ceh-38 (Homeobox protein ceh-38;One cut domain family member): (L4 larva Ce, in situ reporter) PMID:32814896
- zfh-2 (Zinc Finger and Homeobox;Zinc finger homeobox protein 4;Zinc finger protein): (L4 larva Ce, expression assay) PMID:32814896
- exc-7 (RRM domain-containing protein): (newly molted young adult hermaphrodite Ce, expression assay) PMID:32550450
- ceh-13 (Homeobox protein ceh-13): (L4 larva Ce, in situ reporter) PMID:32814896
- crim-1 (Cysteine-rich motor neuron 1 protein;Cysteine-rich motor neuron 1 protein-like): (Nematoda Life Stage, in situ reporter) PMID:17869238
- unc-129 (BMP-like protein unc-129): (adult Ce, in situ reporter) PMID:28677525; (Nematoda Life Stage, in situ reporter) PMID:22699897; 2 more
- ceh-41 (Homeobox domain-containing protein): (L4 larva Ce, in situ reporter) PMID:32814896
- cho-1 (High-affinity choline transporter 1): (Nematoda Life Stage, in situ reporter) PMID:26705699
- acr-2 (Acetylcholine receptor subunit beta-type acr-2): (Nematoda Life Stage, in situ reporter) PMID:33378642
- ceh-88 (Homeobox domain-containing protein): (L4 larva Ce, in situ reporter) PMID:32814896
- ceh-89 (Homeodomain-only protein): (L4 larva Ce, expression assay) PMID:32814896
- cnd-1 (Neurogenic differentiation factor 1): (Nematoda Life Stage, in situ reporter) PMID:32601060
- ceh-100 (Homeobox domain-containing protein): (L4 larva Ce, expression assay) PMID:32814896
- ceh-44 (Homeobox protein cut-like ceh-44): (L4 larva Ce, expression assay) PMID:32814896
- unc-53 (Adapter protein unc-53;Calponin-homology (CH) domain-containing protein): (Nematoda Life Stage, in situ reporter) PMID:12091307
- cfi-1 (AT-rich interactive domain-containing protein cfi-1): (Nematoda Life Stage, in situ reporter) PMID:28677525
- dbl-1 (Protein dbl-1): (Nematoda Life Stage, in situ reporter) PMID:9847238
- ceh-39 (Homeobox protein ceh-39): (L4 larva Ce, in situ reporter) PMID:32814896
- unc-17 (Vesicular acetylcholine transporter unc-17): (Nematoda Life Stage, in situ reporter) PMID:26705699
- coq-8 (Atypical kinase coq-8, mitochondrial): (Nematoda Life Stage, in situ reporter) PMID:16412698
- unc-3 (Transcription factor unc-3): (Nematoda Life Stage, expression assay) PMID:31902393
- ceh-30 (Homeobox protein ceh-30): (L4 larva Ce, in situ reporter) PMID:32814896
- ceh-20 (Homeobox protein ceh-20): (L4 larva Ce, expression assay) PMID:32814896
- ptl-1 (Microtubule-associated protein): (Nematoda Life Stage, in situ reporter) PMID:18807071
- nsy-7 (Transcription factor nsy-7): (L4 larva Ce, in situ reporter) PMID:32814896
- unc-4 (Homeobox protein unc-4): (L4 larva Ce, expression assay) PMID:32814896
- ceh-48 (One cut domain family member): (L4 larva Ce, in situ reporter) PMID:32814896
- ceh-58 (Homeobox domain-containing protein): (L4 larva Ce, expression assay) PMID:32814896
- unc-62 (Homeobox protein unc-62): (L4 larva Ce, in situ reporter) PMID:32814896
- ceh-74 (Homeobox domain-containing protein): (L4 larva Ce, in situ reporter) PMID:32814896
- lin-41 (Protein lin-41): (Nematoda Life Stage, expression assay) PMID:35622497

Identifier: WBbt:0004867
Parent terms: is a DA neuron; is a ventral cord neuron
